MiRTarBase microRNA Targets
Organism: Homo sapiens
Source: Harmonizome
Target genes of microRNAs from published experiments

HOOK3, NANOG (hsa-miR-181a-3p)
NTRK3 (hsa-miR-768-5p)
PDGFB (hsa-miR-146b-3p)
HDLBP, ZMYND8 (hsa-miR-548d-5p)
CNIH4, CNOT2, DNMT1, EGFR, OXA1L, R3HDM4 (hsa-miR-301b)
FER, SYCE1 (hsa-miR-26a-2-3p)
COXFA4 (hsa-miR-147b)
FOXN3 (hsa-miR-574-5p)
AR, CYP2E1 (hsa-miR-488-5p)
NELFE (hsa-miR-628-5p)
ACTL8, MCL1, PLS3, UBB (hsa-miR-148b-5p)
ACVR1C (hsa-miR-376b-3p)
PON1, TFPI2 (hsa-miR-616-3p)
AKT1, BMPR2, CCND1, ESR1 (hsa-miR-302c-3p)
TLR2 (hsa-miR-105-5p)
DHX30, EEF2, GNB1, IQSEC1, SPTBN1 (hsa-miR-589-3p)
AMMECR1 (hsa-miR-10b-3p)
CDKN1A (hsa-miR-515-3p)
ZNF587 (hsa-miR-548aa)
AKT1, BMI1, CCND2, RHOC, TGFBR2 (hsa-miR-302b-3p)
XIAP (hsa-miR-34a-3p)
ERCC8 (hsa-miR-521)
ROCK1 (hsa-miR-1280)
MEIS1, PBX3 (hsa-miR-495-3p)
DOHH, LGMN, MDN1 (hsa-miR-642a-5p)
BCL2, MTDH (hsa-miR-136-5p)
POFUT4 (hsa-miR-3648)
C2orf69 (hsa-miR-449c-3p)
MAPK8IP1, TBC1D9B, XPNPEP3 (hsa-miR-191-3p)
CFTR, NTRK3 (hsa-miR-509-3p)
